BIOCARTA_NUCLEARRS_PATHWAY
Mus musculus, MSigDB 2026.2.Mm, BioCarta pathways

Nuclear Receptors in Lipid Metabolism and Toxicity. Nuclear receptors are transcription factors that are activated upon binding to its ligands. Initially, they had been classified as classic endocrine nuclear hormone receptors and orphan receptors. However, further studies have led to the identification of lipid ligands for some of these adopted orphan receptors, which are responsible for lipid metabolism, storage or elimination. One of the characteristics of these receptors is that they act by forming heterodimers with retinoid X receptor (RXR). The receptors include peroxisome proliferators-Activated receptors (PPARs) for fatty acids, liver X receptor (LCR) for oxysterols, Farnesoid X receptors (FXR) for bile acids and steroid xenobiotic receptor/X receptor (SXR/PXR or Nsil2) for xenobiotics. Other orphan receptors also require RXR for its functions are vitamin D receptor (VDR) for vitamin D and retinoic acid receptor (RAR) for retinoid acids, although these receptors are not involved in lipid metabolism. Upon binding to various ligands, three classes of proteins are synthesized including lipid binding proteins, the ATP-binding cassette (ABC) transporters and cytochrome P450 member proteins which catalyzes lipid anabolism, metabolism and elimination. In addition to lipid metabolism, some members of the cytochrome P450 family genes are responsible for activation of procarcinogens, detoxification of environmental toxins and metabolism of drugs and xenobiotics. In particular, CAR, Nsil2 and recently identified VDR are important in up-regulation of these cytochromes. Of all the human cytochrome P450 genes, only a few CYP1A2, CYP2C9, CYP2C19, CYP2D6, CYP2E1 and CYP3A4 account for most toxicity effects, specifically CYP3A is responsible for clearing approximately half of the clinically prescribed drugs. For instance, acetaminophen, one of the most commonly used drug, is toxic in high doses due to the activation of CAR and the drugs subsequentconversion to acetyl-p-benzoquinone imine (NAPQI) by CYP1A2, CYP2E1 and CYP3A.

Members (32):
Abca1, Abcb11, Abcb1a, Abcb1b, Abcc2, Abcc3, Abcd2, Abcd3, Abcg1, Abcg5, Cyp1a2, Cyp24a1, Cyp26a1, Cyp27b1, Cyp2c70, Cyp2e1, Cyp3a11, Cyp4a12b, Cyp4b1, Cyp8b1, Nr0b2, Nr1h3, Nr1h4, Nr1i2, Nr1i3,
Ppara, Ppard, Pparg, Rara, Rarb, Rarg, Vdr
